Organism: Mus musculus
Source: CellMarker 2.0
Tissue: Blood vessel
Condition: normal

Marker genes (1):
- Plp1 (proteolipid protein (myelin) 1): experiment (PMID 32589721)

Cell type: Neuron, Blood vessel
Cell Ontology: CL:0000540
Papers: Single-cell RNA sequencing reveals cell type- and artery type-specific vascular remodelling in male spontaneously hypertensive rats. Cardiovascular research 2020 (PMID 32589721)
